# Metabolism of xenobiotics by cytochrome P450

Organism: Caenorhabditis elegans
Source: WormEnrichr library KEGG 2019
Set type: genes taking part in a curated pathway

Genes (40):
gst-36, W01A11.1, gst-44, ugt-56, gsto-1, gstk-2, gst-10, gst-9, ugt-50, ugt-46, gst-41, gst-38, ugt-6, sodh-2, gst-11, gst-2, ugt-62, gsto-2, adh-1, gst-1, gst-4, ugt-15, ugt-18, ugt-23, gst-23,
gstk-1, gst-30, adh-5, gst-7, D2063.1, gst-3, C02D5.4, ugt-48, ugt-61, ugt-55, gst-25, gst-8, ugt-58, gst-6, gst-5
